Organism: Homo sapiens
Source: GTRD 20.06 (part 3 of 8)
Method: at least one ChIP-seq meta-cluster of the factor in the promoter, -1000 to +100 bp from the transcription start site

Bound genes, continued:
RBMS1, KDM7A-DT, ACD, RPS6KA1, CMTM8, CPB2-AS1, ENSG00000267385, PGGHG, SNURF, RABGGTA, ENSG00000275468, TSPAN7, PAWR, CEP83, MARCHF6-DT, ENSG00000227722, ENSG00000225173, SCAI, AP001496.2, ATP8A1, RBM6, MYO9B, ENSG00000215177, MT-TE, WASH3P,
BMPR1B, AL160291.1, ADPGK, RNU6-151P, RSRC1, PLEKHG2, LYPD4, TTC8, AZU1, NECAP2, MED24, GCC1, AEBP2, TIFA, RPS7P1, PPIL3, PFKL, HOXC6, AL359710.1, ZNF483, IGFBPL1, NPR1, MCM7, DAZAP2, ZNF507,
ITPR1-DT, PGCKA1, AL356310.1, TMPRSS13, AF129075.2, HAUS1, AKAP1-DT, ENSG00000229519, AC104170.2, MYL9, LINC02971, SEC62, WWP1-AS1, KRCC1, CAPRIN1, TNFRSF10B-AS1, ENSG00000213234, ENSG00000259867, AP2M1, LINC01133, YARS2, OAS3, AL161756.1, ENSG00000263020, MED9,
SLC22A9, CDYL2, LMNTD2, ENSG00000279021, TMUB1, ABCB4, SLC6A3, ZNF787, HAPLN3, LINC02532, CEMIP2, SERAC1, HSPA5, LINC02449, AC067930.1, SCARA3, NPNT, AF001548.2, RFX5, LOC101927793, CICP12, BBS7, SP100, SIX1, MEGF10,
ECE2, RNU7-110P, HECTD1, ENSG00000249069, PIK3C2B, SOX9, CFAP46, IGLV1-40, LINC01494, F13A1, ZNF766, SSC5D, GPS1, ENSG00000158482, PIK3CD, TBCD, FGD3, SKA1, KCNIP4, CDC20, CCER1, ZNF574, MSRB1, PPP3CC, CRX,
DEPDC1, TSKU-AS1, SORBS1, AL691432.2, FAM222B, NAT9, DNAJC13, KRTAP2-4, TMEM178A, ENSG00000278952, URB1, USP44, BRD7, AC092720.1, SMARCB1, AL132712.1, MIR4479, MRPS10, ENSG00000235042, MRPL22, AL031848.1, COL4A6, ASCC1, ENSG00000237137, GNAO1,
RHEX, CAMSAP2, EEA1, KLHL2, SLC67A1, BRWD1, RNU6-307P, MCTP1, RASAL3, CHI3L2, ENSG00000273066, RN7SL521P, AC004908.2, AC104411.1, DERL1, PCMTD2, FOXF1, ENSG00000225807, FLT1, DUSP7, FAM43B, ENSG00000277013, TYMSP2, AC022007.1, SCARNA17,
TPX2, RNASEH2A, DAPK3, RSAD2, CD81, RNU6-1181P, TRAPPC6B, CCDC144NL, ENSG00000223935, ENSG00000259171, MDM4, TJP3, DPP4, SNORA50C, NCOR1, NLRX1, UGGT1, MIR4520-2, BAG1, ENSG00000251666, SLC12A4, KLHL29, AP001893.3, TIMM44, LINC01111,
DAP-DT, LARP1, TRIM5, CTIF, ENSG00000229498, ENSG00000262691, FAM20C, C17orf47, NRARP, ENSG00000229421, RNF13, ENSG00000272057, GARIN5A, CACNA1B, TBX18-AS1, OTULINL, METTL5, ENSG00000170089, ENSG00000255198, ALG1L9P, LINC02371, RAB23, KLHL9, ZNF879, AC015712.4,
CLIC1, RNA5SP445, ENSG00000261029, SESN1, RAB7A, MAP2K5, PDXDC2P, SBNO1-AS1, SH3RF2, MARF1, LINC01558, HINT2, ZFP69B, ENSG00000255507, REL-DT, SMYD3-AS1, AC241644.3, SLC39A3, GRB10, RMDN1, PBX1-AS1, C2, LSM3, HPRT1, MYO1E,
PSAT1, AC104521.1, OTULIN-DT, AHCTF1, NOP10, AC120114.2, XRCC5, AC074286.1, EOLA2, LRFN2, ZNF276-AS1, STK26, PARS2, AL136360.2, ANKRD62, PRODHLP, LINC01586, ELP4, ENSG00000226881, RPL37P14, CDC25C, SIX5, WDR46, ZMYM6, CDK17,
LOC105377261, ZNF281, ELAC2, DMWD, SLC38A11, H2BC26, HIBADH, ENSG00000232909, ENSG00000257488, VPS33B-DT, ENSG00000233877, UGT1A6, OR5AC4P, DCUN1D1, CRADD, PTHLH, HNRNPDL, C8orf58, PELP1, FANCG, ENSG00000213160, AC016722.3, AP001619.1, TAF1D, LOC100128362,
C6orf136, RNA5SP528, ITPRID2, MTCO2P29, CD63-AS1, GOLGA2, TMUB2, GSTA2, NSUN3, SLC35E3, EGR3, NATD1, C22orf23, CDH15, MPV17, TMEM165, TEC, LLPH-DT, MUC12, PLSCR2, STAB1, AP003396.3, FAUP4, CELP, XRN2,
UBR3, AC087518.1, STK11, USP39, ZFYVE9, AC092920.1, ENSG00000268744, ODAD4, KRT16, AC097724.1, FPGT, PPM1F, WDR11, AC006305.2, ENSG00000262703, MYCN, NUDT21, SEC63, LINC02746, AL160313.1, TLCD4-RWDD3, ENSG00000272888, SEMA5A, GJC1, ARPC4-TTLL3,
AC011503.2, CARMIL2P1, WTAPP1, SOWAHA, SF3B4, SUSD4, LINC01671, ODAD2, MIR3147, AC110792.3, SORCS3, AP001372.1, FAM174A, MIR1538, RN7SL708P, POLD1, TLE6, AL645924.1, AC016027.1, AL807757.2, STK4, OR4C15, ST6GAL1, INAVA, HNRNPU,
WASHC2C, TMEM71, SLC60A2, IFNWP18, SRMS, RPS6KA2, DCAF17, ZNF2, NBR1, ENSG00000281781, SOX2, ENSG00000267179, ENSG00000233885, AC009053.2, TTC23, SPTLC1P1, ENSG00000280135, PGK1, APTR, NFX1, LYZ, MAP4K1, SLC41A3-AS1, CCT8, PHAX,
TNS1-AS1, MYRF, PDE1C, ENSG00000227034, PRPSAP2, OBSCN-AS1, BZW2, FAM91A1, NAT1, GJB2, EPIC1, ENSG00000282804, ARMC1, IQCE, ERBIN, AC011891.2, LHX6, ENSG00000276490, POLE4, MGC12916, TMEM182, TFCP2L1, TOMM20, DBF4, SIRT1,
BBS2, RPL19P14, NUP153, RN7SL310P, ABI1, ENSG00000214549, MIR6081, FAM120AOS, SGO2, AC092067.1, LGI4, PNLIP, SNX11, ENSG00000273341, EFEMP1, ENSG00000219314, RAB11FIP2, LTBP1, PNRC1, PIGT, IKZF2, ID1, FAM111A, EXD1, C4orf51,
HVCN1, AC005746.3, MTND6P24, RNU6-94P, RAB5B, ENSG00000235594, KIAA0586, ZNF136, RBM33, DIO1, ENSG00000257327, FYB1, C5orf22, DGKH, ENSG00000120341, CBLN3, SLCO5A1-AS1, EMC4, ENSG00000237027, DISP2, LINC02941, ENSG00000259108, RAPGEF6, BST1, MSH5,
ENSG00000280734, ENSG00000239395, EBPL, CTSA, SBDS, MADD, ACO2P1, TGFA, DDX54, AKAP7, MIR3939, ZNF71, CLYBL, ENSG00000267827, NEU1, CYC1, LOC124901506, AC021594.2, STK36, RLN2, TSPAN33, CNOT11, EPCIP-AS1, AC048341.2, MYO10,
EPHX2, ANKRD12, ENSG00000242154, NKX2-1, LOC105372348, HTR5A, NRP2, CHGA, ALDH1L1, ZNF496, SMIM26, RNU6-15P, LINC02749, PTPN18, ENSG00000233547, ENSG00000224671, P2RX5, RPL31P46, NUBP2, TSHZ2, AL355297.2, KARS1, AL589684.1, AC084871.1, PPFIA1,
RNU6ATAC38P, TMEM106A, ABAT, COL6A1, NTPCR, QRSL1, AC083843.2, ENSG00000248161, AL138812.1, TWF1, ENSG00000233975, RNU6-1106P, LINC00454, KDM4A, ZNF652, BLOC1S6, SUV39H1, ENSG00000258793, ARMH1, EXO5, FXR1, RPL21P42, LOC102724019, LURAP1L, COMTD1,
DDR1, NOL9, ENSG00000271040, ZP1, AC097372.1, AL645939.4, TGFBR3L, AP001469.3, MCM10, TBC1D8-AS1, FRRS1L, TMEM158, AL132711.1, CHSY1, COMT, CHI3L1, AC004917.1, ABTB1, RASSF3-AS1, ENSG00000250678, ZNF341, KSR1, PGAP4, UBP1, SCGN,
ARAP1, C19orf67, GUSB, PSMB6, ENSG00000277746, AL133299.1, DIP2C-AS1, TRAJ7, BNIP3, ENSG00000257531, HSD17B6, ENSG00000258748, AP001972.4, UQCRB, RLIG1, TSEN54, COX10-DT, ERG28, EXT1, TMEM183A, HMGN3-AS1, HSPE1-MOB4, CMAS, VPS11, ENSG00000226355,
AL034428.1, CASTOR2, OSBPL8, PDZK1IP1, LMTK3, GLT8D1, ZNF316, AL357314.1, AC104777.1, TAF10, LOC107986951, ENSG00000279198, EPB41L4B, ERV3-1, C6orf120, ATOSA, CCDC17, ASPM, WDR53, AC027288.1, PRECSIT, KANSL2, TEX2, H2AZ2-DT, ENSG00000105889,
LINC01717, SNORD49A, ENSG00000258790, ZIC4, MAP3K3, ENSG00000204055, PPP1CA, PPAN-P2RY11, ACMSD, CDHR3, SPATA7, SIPA1L2, BAK1, ZBTB10, RPL32P22, LBX2, RUSF1-DT, APBB3, ENSG00000282870, AC005280.1, NCAM1-AS2, ANKRD17, RASSF6, ATPAF2, ATG4C,
GRIN2A, AL157392.4, ZNFX1, ENSG00000230400, OSM, RRAGD, PLCL1, MCM4, SNHG26, ENSG00000235944, ZBP1, MIR4289, AMZ2, PAPPA, EXOSC1, AURKA, HJURP, ENSG00000262001, FOLH1, CDKAL1, SCCPDH, SAP18, CD24, RN7SKP223, MIR4790,
HNRNPA2B1, LINC02259, TTF1, HKDC1, RNU6ATAC41P, ENSG00000248861, AC011731.1, AP002761.2, TRIP13, SERINC3, OVOL1-AS1, YTHDF1, AC243965.2, RN7SL204P, SNRNP48, S1PR2, SMPD2, MYLIP, MTHFD1, CHRNA9, AC011511.3, HNF1A, TM7SF3, WBP11, PPP2R5B,
CLCN2, MRPL34, ZKSCAN2, ENSG00000137843, ZSCAN22, TEX26-AS2, MAN2B2, GPRC5D-AS1, PYROXD1, RNU6-661P, AL008635.1, NDRG1, AC068768.1, RPL22L1, KLHL31, LOC390332, KNL1, LOC105373496, MFN1, OR1C1, OMA1, LOC105374235, ZNF542P, NFAT5, KMT2B,
FXYD2, SLC12A8, IL7R, BAZ1B, ENSG00000213174, UBE2T, ADNP, GALNT6, LMNB1-DT, PAXBP1, ZNF667, ENSG00000258671, MAOA, NRIP3, LOC100288416, LOC124902847, CABLES2, AC022511.1, LZTS3, MYADM, BTBD19, LOC107984851, PAMR1, LINC00707, LMBRD1,
ADAMTS17, AC110792.2, BAHD1, CCNE1, TARBP1, PEX39, YAP1, ULK2, ENSG00000204872, ZNF77, SEZ6L, SLC30A4, NRROS, EPHX3, ZNF431, GABBR1, MRPL20, HEATR5A, LINC01781, E2F7, IFT57, RAB13, SNORA36C, AC007342.1, RMND5B,
ZNF763, AURKB, CIZ1, ZNF573, ENSG00000259021, HOXA13, ENSG00000254973, ENSG00000231961, DTX1, ENSG00000258474, RIPOR2, FNBP4, ENSG00000239985, HK1, SERTAD3, ATOX1, RPL7P29, ARPC5, PIK3CA-DT, USP30, LINC01254, FIG4, FHOD1, ENSG00000240429, BAIAP2L1,
USP47, ANGEL1, TTLL10-AS1, OGFOD3, NBN, MAFK, HIPK3, UCP2, NABP1, PHACTR3, MPND, EIPR1, RN7SL817P, CDK6-AS1, CSRNP2, SBF2, ANO9, AL161668.1, AC005696.1, SCRN3, TRAF3IP3, DOCK10, ENSG00000260445, RCC2-AS1, TUBGCP3,
GID8, CCM2, ENSG00000279005, H2AC21, RNU6-509P, ZBTB4, BLCAP, LOC124905119, KLHDC7B-DT, ENSG00000258256, CSRP1-AS1, FZD4, LINC01091, RPS4XP16, FBXL17, U2SURP, STX1A, DEGS1, CHST1, ENSG00000268295, KIAA1143, TM4SF5, INPP4B, ADAMTS16-DT, ILF3-DT,
TRPC6P5, FOXL2NB, UTP6, MTRES1, ZNF460, AL031665.2, PRKAB1, HCG18, ZNF25-DT, ENSG00000280151, ZNF263, ENPP7, KRT223P, KIF5B, FAM53B, PIP5K1A, MIR5708, AC108002.1, SSX2IP, CMTM4, TIMP2, PRDX2, CENPS, ZNF512B, TMEM205,
ATP6V0E2-AS1, UMODL1, GAD1, ENSG00000273299, CCDC81, TUBB4B, MIR100HG, ENSG00000256913, SYNE4, ANP32A, EMID1, MBL2, Z97205.1, CABLES1, ALOXE3, VEPH1, POLH, SPA17, MIR3122, SMARCA2, KLRK1, PIGP, ZNF610, ECHDC1, TRAF2,
GRPR, LRFN4, MRPL47, ANKRD23, NDRG4, ZNF251, ENSG00000256566, ENSG00000230428, RPL7L1P8, DIPK1B, AC018653.3, UBE2I, AMDHD2, SLC12A5, ANK2, PCIF1, TOGARAM2, SLC4A8, ENSG00000248275, LOC105374971, SHOX2, UBE2V1P4, MEX3B, TAB2, ENSG00000162840,
NLGN4Y, ENSG00000273137, RALA, XPO1, MAML3, ITGA8, MED15, AL110292.1, SCAANT1, ENSG00000215067, BCL2, MAPK3, ENSG00000270435, PIAS4, S100A14, GTPBP8, AC001226.1, AL121782.1, BUD23, ZNF215, C1orf52, DALRD3, SPATA31H1, TMA16, ALPK1,
SNORD1B, AL132989.1, OAS1, ENSG00000213149, SUGT1P4-STRA6LP, CSNK1G1, HADHB, ENSG00000271071, ENSG00000275406, ENSG00000267905, FRAS1, C12orf43, AP002505.1, MCF2L, MIOXP1, PUM2, SPTLC2, MEAF6, NYNRIN, LOC441239, RELL1, GDPD1, AC092171.4, NDNF, MIR4521,
SGPP2, CCAR1, ENSG00000279977, ENSG00000249494, PRKAR2A-AS1, TRPM8, ENSG00000282996, NMD3, IFFO2, RCBTB2, TRIM37, AL162595.2, ENSG00000280367, AC106037.3, SBF1, AL731577.2, TRAPPC4, AATF, MS4A15, GSX1, SRPRA, DUS3L, ENSG00000252139, ENSG00000267653, PITPNM2,
ENSG00000229715, ZNF764, NDUFA2, TFCP2, RRAD, LOC124904039, ITGB1BP1, RALGAPB, WDR55, PADI4, SRP68, CDC42EP2, ACP2, AC145207.2, RNU6-487P, AL353803.5, SMTN, FAM229B, LOC105369908, TTC39C, RNU5E-4P, ENSG00000251608, IRF5, JAKMIP3, C8orf76,
UBXN10-AS1, VANGL1, SLC35F5, CEP43, GRIA2, LINC03009, ADTRP, NOP53, RIPOR3-AS1, ST7-OT4, FBL, ZNF555, DENND5A, RPL21P31, CDK5, SLC8A3, U91324.1, ENSG00000256742, ENSG00000154874, ENSG00000224700, AP001046.1, HDAC4-AS1, ENSG00000237990, CLMB, ENSG00000279879,
PIANP, PIK3C3, GRAMD4P3, ENSG00000254767, RPL32, EDRF1-DT, CTCF, PDE1B, AMMECR1L, HSPG2, MAGOH-DT, ZNF267, PICART1, ENSG00000230658, ENSG00000159247, NCKAP5-AS2, PIKFYVE, PRMT5-DT, EDDM13, TMEM38A, NHEJ1, UBR1, RNA5SP483, VCPKMT, THBS4-AS1,
ITGA2, ENSG00000261071, ENSG00000236519, RPS15AP30, AL358473.1, ABL2, SRD5A1, ENSG00000272139, AC011586.1, POLD4, CCRL2, LRRN4, CIAO2B, ATP1A1, CYP3A51P, PLEKHA1, PSMG2, ANKFN1, ENSG00000229435, ENSG00000196951, NEDD4, PHACTR4, SDHAP1, AC245140.2, ENSG00000272192,
LYPD5, MORC4, MACO1, WNT3, PRCD, SLC6A1-AS1, NREP, UPP2, RPS6KA5, AL592301.1, LINC02015, AC073508.3, EOGT, AL133304.1, GPAA1, COPS9, MPHOSPH10P1, RNU2-2, S100A3, USP34-DT, AC079414.3, LIPT1, ADRA1A, AP003128.1, ENSG00000248958,
ENSG00000254762, HRK, ARFGEF2, LMF2, TIAM1, THUMPD3, TRABD-AS1, PGS1, AC015802.5, ENSG00000267582, LRP6, AMT, SH2D2A, SNORD25, ENSG00000227946, SPON2, LACTB2, CHMP1A, HNRNPH3, STEAP4, RPS4XP15, PTPRD-DT, COL4A2, ZNF557, RAB9A,
ADAM9, ARIH1, HHEX, PPIL6, ENSG00000272524, ENSG00000248966, SOX30, NARF-AS2, RNF103, RNU6-693P, CHAC1, PPP2R5A, NIN, PJVK, ENSG00000253921, MIEF2, EED, AC124944.1, ESRRA, ENSG00000250629, BTBD3-AS1, IRS2, RFXAP, TRO, ELOVL4,
AL138885.2, NRP1, RGP1, AL589843.1, ENSG00000255104, ENSG00000259115, ENSG00000200385, FAR2-AS1, AC005381.1, TFPT, UBE2H, GRM7, HDGF, MIR3188, ENSG00000263293, GPR39, ENSG00000261595, SPATA12, ICMT, WDSUB1, ASXL2, SP110, DNMBP-AS1, ENSG00000256925, ENC1,
ZFP37, DRAP1, MIR4279, METTL27, PXT1, DAP3, ENSG00000272853, ZG16B, EFR3A, LOC124900275, CHMP5, ENSG00000236168, ALOX15, MND1, PSORS1C1, ENSG00000268742, ZNF260, ARRDC4, ENSG00000254727, ENSG00000251182, C1orf105, MRPL18, IFNGR2, TPPP3, ENSG00000251569,
AL034548.1, MIR548AJ1, CELF6, AP001267.1, RTTN, ENSG00000263096, MAK16, ENSG00000251450, ENSG00000267239, HCN1, ENSG00000230438, GUSBP1, RYR3-DT, ZNF593, AC108488.1, ENSG00000280041, LRIG2-DT, RNU6-92P, DGUOK, H2AJ, AC015967.1, CATSPERG, ENSG00000224031, ENSG00000254902, DNAAF6,
DNAH5-AS1, MRAS, CCNYL1, MIR3976, TFAP2A, RAB7B, LOC105377366, MIR4525, CCDC137, ENSG00000256514, UBE2B, MARK1, ENSG00000213770, PGM2, RNF123, ENSG00000230918, MAPDA, LINC01460, RNU6-993P, IFT74-AS1, PSG4, NAT14, ENSG00000237438, CIBAR2, ENSG00000245468,
PELO, TCF7L2, HSD17B7P2, ENSG00000223813, AC117394.2, LNC-RHL1, AP1G1, TMCO2, PPT2, EEF1G, TMX1, PRELID3A, ZNF587B, FOCAD-AS1, ENSG00000224467, RNPS1, SMIM43, ENSG00000231881, AL132642.1, RBM19, ZFHX2, ENSG00000267858, ZBTB14, ENSG00000262420, AC084018.1,
SALL2, ICE2, ENSG00000269954, SETD2, MT1X, RNU7-169P, SLC16A6, WWC3, RNU6-588P, ENSG00000236008, D2HGDH, EBF3, AGPS-DT, ESM1, RSRC2, VWA8-AS1, KRT18P64, KCTD19, AC004233.3, CNTRL, ZSCAN16, GPR156, SPCS1, SELENOOLP, ZC3H10,
MIR4754, PTPN12, NEDD9, IGFBP1, SLC60A1, PARK7, GRAMD1C, ENSG00000214369, ENSG00000188314, GPX3, ATM, MARVELD3, HSD17B8, KLC2, PRKCZ, THAP12, RPL5P24, SLX4IP, ENSG00000259130, ENSG00000273106, SP140, SRF, LOC124901355, MAMSTR, SLC30A1,
AC122710.1, PARP3, ALG12, TMED10, CNKSR3, CCNB3P1, MIR487A, RPL3, HAUS7, LOC101928844, SNORD114-28, PPP1R9A-AS1, ENSG00000277981, NDUFA12, ENSG00000259609, ARHGEF37, ENSG00000234636, AL157888.1, PUM3, C17orf58, ENSG00000279886, CTBP1, ZDHHC23, ENSG00000239207, ST8SIA6,
TMEFF2, C12orf60, KCNJ3, ENSG00000203706, AC022034.4, B3GAT2, MEF2D, ARID4A, ACSF2, STAT5B, UCHL3, DRC12, CXCL12, TRBV9, AC010223.1, CAMKK2, TMEM62, MIR4282, NPHP1, PDF, ME2, ENSG00000232355, HEATR5A-DT, ADAT2, SREK1IP1,
USP36, TOP3B, THYN1, AC020891.2, REXO4, CAPN7, ENSG00000274562, RPL12, COX6A1P6, MIR4795, ANKRD18B, RCN1, LLGL1, RIDA, AL050343.2, MIR5588, ENSG00000238837, USP3-AS1, GRK3, GATA6, RPL7, AP000864.1, GP2, TRIM23, DTX2,
LOC284788, PTPRF, CA13, NADSYN1, AC145285.6, ENSG00000251537, ENSG00000273249, PLAT, GARIN2, RNF32-DT, MSMP, EIF3G, METAP1, ENSG00000259962, AMIGO1, SNORD51, AC106028.5, DVL2, PLEKHA6, MSH3, ANKRD53, ENSG00000261514, ENSG00000234261, MIR367, ZNF252P,
NOX5, ZSWIM8, ZNF462, PTGES3, FAM13A, CCNO-DT, B3GNT4, BNC2, NELFA, ATF1, MSL3, LOC101928093, AOC1, VAPB, RNU6-836P, ZNF432, DBP, ENSG00000254699, PGLYRP2, ENSG00000280422, RNASEL, FAM110A, HACD2, EPO, BIRC6,
ENSG00000217566, ENSG00000269961, SNX25, ZNF230, ENSG00000226853, DBN1, ENSG00000260081, FBRS, CNOT8, ENSG00000226419, TCTN3, SEMA3D, SPATA18, MIR375, ZFAND2AP2, LOC100419928, ITSN2, RWDD3-DT, DCBLD1, MRTFB, ENAM, POMK, NEUROG1, SPRY1, EOLA1,
ITPKC, HEG1, ENSG00000227438, VIT, LOC100506929, AC009560.1, ENSG00000230852, FBXL3, DENND5B-AS1, ATP1A4, AC007620.3, MAGEH1, GLUD1, RBMXL1, CNPY2, TMEM250, CEP20, ZNF212, AC138956.2, RN7SKP175, ENSG00000272677, NCAM1, TMEM144, ENSG00000231715, OSCAR,
RPL21P68, ENSG00000271099, LEMD1, LINC01549, AC022447.3, SLC71A3P, AC108058.1, NDUFAB1, CAP1, ENSG00000223612, SREK1, ZC3H15, LIMK1, FOCAD, NBPF3, ENSG00000225480, ENSG00000261459, ZNF786, LOC105375341, ERAP1, CSNK2B, DMRTA1, MICALL1, ENSG00000277599, LINC01931,
DLGAP4-AS1, ENSG00000228816, GPR85, HOMEZ, B4GALT7, MRPL33, SSBP3, WRAP73, BET1, SPC25, ENSG00000212717, PSMC3, GGH, CFAP52, GRK2, MTND4P14, NDUFC1, ENSG00000275294, ENSG00000259381, ENSG00000279601, POLR1H, LIG3, AC027601.3, ENSG00000175841, TMEM239,
ENSG00000255254, RNFT1-DT, RGL2, MACROD2, HLX, MIR4655, TOMM40, SLC2A9, ZNF385D-AS2, MILIP, AP003306.1, AP003785.1, SHC4, EXTL3-AS1, CROCCP3, ARHGEF11, JADE1, AC092941.2, CSNK1G3, GLB1, HNRNPH2, ENSG00000255966, ENSG00000249378, GSDMC, WDR4,
RPS27AP19, ENSG00000225661, GCOM1, BMX, SCNN1D, ENSG00000282381, RUBCN, AC027698.1, BRF1, ENSG00000269403, TAT, DOP1B, AC008737.1, ZNF836, LDB1, PEAR1, SRC, ENSG00000235020, PFKM, ZNF335, GATAD1, RPS9, CHRNA2, CPN2, PRKRA,
G6PD, AL121759.2, VPS54, NBR2, ENSG00000271701, EIF3F, CLDN20, LIMS2, IRAK1, SPHK1, HSPB9, ENSG00000248767, LOC101929104, ENSG00000232065, IL33R, IFT122, LAMA1, ENSG00000215146, SNAPC4, Z99943.1, SHPK, AP005131.2, STIM2, ENSG00000225693, PSMA7,
LOC101928565, NMI, EEF1A1P23, SLC17A2, MIR187, ZMYND11, SDE2, DUSP23, PIEZO1, TMOD1, NME5, ZNF695, ITGA1, TMPO-AS1, BOK, SLC6A6, LOC442497, MYL6, MTMR11, MRM1, AC111149.2, ENSG00000250264, DTYMK, LINC01990, ZNF559-ZNF177,
AC138932.5, STK10, MYO18B, FOXJ3, SVBP, LDLRAD4-AS3, AC114488.3, SPEN-AS1, GALNT17, LINC00957, LINC00486, GPATCH11, ENSG00000182057, NDUFB1, ENSG00000272762, LOC124907725, TCAM1P, LINC01876, ARMH4, ENSG00000279362, RN7SL807P, ENSG00000253196, RPS29P10, KCNJ5-AS1, LINC02192,
YARS1, AC092118.2, ENSG00000264920, NEBL, LINC03140, KCNC4, RN7SL752P, NLRP12, DCPS, ENSG00000262678, ZSCAN26, CD7, ENSG00000243828, LIN54, FTSJ3, LINC00499, FAM149B1, LOC100420680, SMARCAL1, OSER1-DT, MCPH1-DT, ENSG00000255427, TDP1, C8orf44, RTN4RL1,
RNVU1-24, ZNF184, ENSG00000267740, ARFGAP1, GSG1L, MCM6, IGLV1-51, PTPRM, FAM161A, LOC400622, ENSG00000233246, MAP7D3, RPL34P7, HIGD1A, ENSG00000232022, NDST2, ALKBH5, ADORA3, DHX30, TRIM69, PSMD14-DT, ENSG00000225746, GORAB-AS1, FLCN, LOC124900221,
CCT4, TMEM65, EFNB1, DHFR2, ENSG00000252580, CD163L1, UBE2A, TMTC2, ENSG00000266013, ZNF706, FCHO1, AC104532.2, NANOS2, TEX53, MATN3, USP48, ZFP1, SLC25A19, CD47, ZBBX, MICU2, MAPKAPK2, ICAM5, LINC01194, SLC17A3,
YRDC, CHMP2B, RPS5P7, RAB43, ENSG00000216412, AP005202.2, SFR1, KCTD13, EXPH5, ENSG00000258674, MIR1197, ENSG00000254212, PIGW, PCSK1N, UGT2B10, ENSG00000274874, AC025370.1, RUSC2, MIR191, CSGALNACT1-AS1, EVL, CARHSP1, RNU6-564P, CXCL2, CDK5R1,
PCYOX1L, NPTN, HMGN5, ZNF564, TTC9C, CEP128, AC015540.1, DENND2A, PCDHB8, RPAP3, TET3, LOC112268176, SPTBN1, PPP2R1A, ENSG00000188280, ZNF524, AC012370.1, NOXO1, SERPINA11, ADAMTS9, ENSG00000254733, APP, RAP2B, KDM5D, UBE2V2,
ATP5ME, THNSL2, ENSG00000257839, AC006238.1, METTL6, SCAND3P1, GATB, INO80D, A2M-AS1, ENSG00000176124, PPP1R35-AS1, CUX2, YWHAEP7, AC022400.2, ENSG00000260729, IQCB1, ENSG00000218586, HEATR4, APEH, ENSG00000253553, HS1BP3, RTEL1, AC006449.2, SYTL2, MTRFR,
COPG2, MIR194-2HG, PDSS2, PHF19, ENSG00000140650, IVD, PER1, FGFR1, RUBCNL, CIRBP-AS1, SCAT8, LYSMD1, MRPS23, GPLD1, PGAP3, ERP29, LOC105371062, RARS2, STARD6, KCTD18, DUSP10, SLC35A4, AC010325.2, BMP8A, RNF38,
ENSG00000264300, SLFN12, NEURL1, SUDS3, CFAP126, RPL4P4, PITPNM1, DMAC2, CCM2L, KLF5, SLC37A2, STT3A, ENSG00000255517, ATG16L2, ENSG00000255951, CENPP, CRLF3, MTPAP, CIR1P1, GPANK1, ADGRL3, TTC33, RPS28, RNA5S17, NUDC,
PPP1R13B-DT, DPP7, AC021188.1, PGAP2, RDH5, ENSG00000233542, CLASP2, BISPR, AC136618.1, PDCL, AC091173.1, AL157371.1, IFT81, ENSG00000217372, ENSG00000279322, ZC3H3, NQO1-DT, WIPI1, ENSG00000279326, WASHC2A, SPECC1, KRT18P67, KLF13, COPG1, TCOF1,
RUVBL1, LINC02363, TLE1-DT, LINC01906, LINC02356, RAB3GAP1, PBXIP1, NUB1, ENSG00000279925, GRM1, PDE7B-AS1, PAQR4, UNC13B, ZRSR2, AC008063.2, ZRANB2-DT, UBE2R2-AS1, POLD2, DPAGT1, MTND1P37, ENSG00000253819, AL109923.1, LINC00466, AC093503.1, RNU6-914P,
ENSG00000235924, AC078962.3, PHEX-AS1, ZNRF3-AS1, TMEM17, CAST, STX8, SAMD13, GINS2, AMER3, CHAF1A, ENSG00000277511, DDX56, EPS8L1, R3HDM2, LOC100505774, ZSCAN5A-AS1, CCDC51, CPEB2-DT, AC009403.2, AC019197.1, AP001267.2, AC092944.1, AC112236.2, HMG20A,
ADAM22, CDH2, ENSG00000279304, ENSG00000142539, USP5, ABCD4, DNAJC22, ACTRT3, ZNF704, RNPEP, MAGI2-AS3, ZC3H6, POMT1, TMCO1, ZNF699, AC073389.1, ENSG00000273724, ATP9A, DAND5, ENSG00000283201, LINC01095, OTUD1, RNA5SP349, ZNF345, BORCS8,
ENSG00000258048, COG2, USE1, VSTM2B-DT, LINC02845, AC073050.1, RAD21, LINC00973, ZNF146, WBP2, FGFR4, PARP8, ENSG00000280158, CFAP69P1, PIK3C2G, KIF1B, CD83, ENHO, ZNF558, MT-TF, TIMMDC1, ENSG00000230860, CIMIP5, ZNF800, AL356740.2,
ZNF331, ENSG00000279266, CHIT1, ENSG00000253227, PTGR1, ENSG00000241690, DUSP13B, ZNF319, MRPS5, PDE11A, HIGD2A, ARHGAP33, RASAL2, SELPLG, NAA20, KRI1, ALG10, ENSG00000251373, AL122035.1, TRIM59, PPIA, MYADML2, CDC123, AC008705.2, PVR,
PDSS1, HBS1L, THAP12P5, FCRL4, ARMC7, LINC01844, HGD, PLK4, PREB, SYS1, CPEB1, ENSG00000180189, CDC23, ENSG00000258941, ITGB3BP, ITPRIPL2, ATP13A2, METTL3, PLD6, DLL4, AC022098.2, TEPSIN, ACTG2, CFAP90, ENSG00000233656,
SLC13A4, ENSG00000251445, LINC01426, CA5BP1, ASB8, TBP, MIR1295B, ENSG00000254363, MIRLET7G, ZNF223, ENSG00000262879, FBXO43, ZNF445, LPGAT1-AS1, MLF2, MTF1, TRIM6-TRIM34, LINC02762, AC027031.2, ENSG00000280440, H3C7, DIABLO, CRTC3-AS1, MIR3935, ASTN2,
MRPL10, ARPIN-AP3S2, ENSG00000267629, ENSG00000245330, KLHL27, NPHP4, HDGFL3, FASTKD2, RPP38, ENSG00000224933, AL353801.3, ERCC8, ZNF133, HUNK, ENSG00000279584, FAM161B, RN7SKP132, GFOD2, COX15, ENSG00000259843, NBPF25P, DCTN6, MIR300, MRRF, GALK2,
AC018442.2, SIRT7, PHF5AP4, ENSG00000217241, ENSG00000276609, SNAP47, LOC105371240, ENSG00000237601, ENSG00000223538, SFT2D3, NAT10, MSRA, ADGRG4, CFD, RPL23A, NBPF12, HMGXB4, SNORD13P3, SLEAR, AMPD3, GRB2, SETD1A, LUC7L2, SLC25A13, LINC02722,
LYPD6, SERTAD4, CBX4, ENSG00000227227, MARCHF10, POM121, ZNF687, PRNP, MIR6728, MED1, AC012640.3, ENSG00000148362, LINC02323, SLC25A29, ENSG00000238166, CRAMP1, TMEM14B-DT, ZFAND3-DT, SLC38A8, LXN, NFIA-AS1, PAAF1, AC087289.2, STOX1, TXNDC9,
KHDC1, ENSG00000282527, UBALD1, AL033381.2, MARK2, CCDC177, TRAPPC10, TRNAU1AP, DARS1, TPSG1, LOC100287290, DDHD2, IFT25, CEP170B, UBE3B, MIR125A, AC138466.1, RNU6-322P, CHDH, KIF5A, ZNG1E, CEP85L, AKR1C4, ENSG00000270694, CUL2,
PAX7, PCGF2, TAPT1-AS1, ATXN1L, PLXNC1, WIZ, ENSG00000275161, SELENOS, ENSG00000237831, SCRT1, AIFM2, IGKV2D-40, LINC02210-CRHR1, TGFBR1, LRRC8E, CDK19, RN7SKP259, LSM1, PRSS48, ZDHHC8, SLC35E1, GOT1-DT, CYP4B1, TMEM221, AP005121.1,
SREBF1, ENSG00000277653, SNORD43, ENSG00000253615, FKBP2, ARMS2, NCBP3, RNU6-263P, OR5K4, LRP11, ZNF532, NDUFAF6, CDC42SE1, PCMTD1, SIPA1, KMT5C, CAPZB, ADARB1, RNVU1-34, GLIDR, CTXND1, HELZ2, AC245014.1, ENSG00000235790, FBXL15,
LARP6, C11orf71, SLC43A1, DNASE2, ALYREF, GALM, AOC2, MIF4GD, TRIM33, CASP2, ENSG00000275395, SFXN1, SEC11A, OSBPL7, BFSP1, PISD, RGS2, SH3PXD2A, NSUN4, GOT1, ZNF484, SLC14A2, SELL, A1BG-AS1, GPT,
DLGAP1-AS6, FAM86C2P, ADCY7, FNDC3A, THRA, DKK3, ZNF547, WBP4, SRRM5, ENSG00000254618, CPPED1, ENSG00000226242, FGA, COX6A1, EIF2AK2, DDX25, ENSG00000256803, MAP4K3, LINC00708, NIM1K, DUSP9, CBLB, PARD3B, AC009163.6, FYN,
EHMT2, PELP1-DT, MSRB2, USP2, ENSG00000187534, LOC389602, XAB2, PNPLA7, EGFR, ROGDI, TRAPPC12, CDKN3, MRPS24, SNORD48, CALCA, LINC00365, NCOA4, ENSG00000255073, NXPH1, ZNF221, PDIA4, CFAP70, SLC36A1, ENSG00000100101, ENSG00000282199,
TCEAL3, TEX10, TRBV13, MAPKAPK5P1, SKP2, L3HYPDH, DQX1, LINC00485, TRAPPC1, BTBD10, SLC25A38, GOLM1, LINC00583, SPATA2L, OTULIN, ENSG00000258504, USP45, AC073957.1, SIRT5, PLCXD2, PSMD5, NAV3, TCF19, ENSG00000219682, TUBA3FP,
ENSG00000252824, HAPLN1, ENSG00000264186, AC007546.1, ENSG00000283627, ENSG00000236658, SLC33A1, CXorf38, AC010266.2, C16orf86, HGS, ENSG00000238221, GSTO2, CLMP, FAM163B, ZNF32, GUK1, ENSG00000279791, MPZL3, CASP6, ERC2, CPLX1, AKAP11, ENSG00000273297, PGLS,
EIF2B3, FA2H, PEX19, UBE2D4, SLFN13, PLAC8, LOC124900476, IRS1, NCR2, YTHDF3P1, PSMB1, H3C10, STIMATE, FARS2-AS2, ENSG00000227499, ARID2, ENSG00000262660, LBH, FUBP1, AC079362.1, DNAJA2, GTF2IP9, AC015726.2, GDAP1, SAC3D1,
NDUFS6, IKZF3, RAET1K, ENSG00000250835, AC011005.4, HMGN1P10, PGBD4, HOTAIRM1, ENSG00000283162, AK4, NOTCH4, PPP1R26, NUTM2A-AS1, LINC00052, ENSG00000275307, SLC22A20P, AC083900.1, CRTAC1, NEUROG2, TBC1D22A, RNF224, RAB14, UROS, GDE1, MLLT3,
MTA2, ENSG00000259709, AL138760.1, SMAP2, UBXN7, ENSG00000184414, COL18A1-AS2, LPP, ENSG00000267737, ENSG00000244513, SLC48A1, UBXN1, ENOX2, AIF1, RWDD1, HSBP1L1, PHKG1, CGN, MIR7977, ECT2, CDH3-AS1, ANGPTL4, ENSG00000258285, ENSG00000280281, FAM151B-DT,
FUCA2, MINK1, ATP13A1, KRT2, KCNB2, ENSG00000231369, SULT6B1, ENSG00000273885, CES2, EIF3L, FKBP9, VSIG10, DARS2, ENSG00000275908, PITPNC1, ENSG00000225880, ENSG00000215447, DONSON, LINC02522, TJAP1, AL023803.3, RPL36, EFNA5, GUCA1A, AC108751.4,
LOC100422020, RETREG1-AS1, PPCDC, NUDT12, MBD3, ENSG00000270316, ZNF225, SCD, RGMA, GLRX, MAP3K13, ENSG00000279161, ITPRIP, MIR587, MPG, VGLL1, ENSG00000254481, H3C8, CFAP65, ENSG00000228265, SLTM, TBC1D2, UFM1, PDE3A, ENSG00000229840,
N4BP2, CARS1, VDR, DCAF6, A1BG, IFNA2, AC126696.1, ENSG00000271576, TICRR, MIR9-3HG, C1orf122, NPL, RNU6-157P, NEGR1, DNAJC25, TEAD4, NRXN1, MHENCR, PITPNB, LIPT2, CCNA1, ALG1L1P, LOC124904795, AL731566.3, RN7SKP293,
TRIP4, LOC124902815, DYRK1B, GPRIN2, HSPA9, ENSG00000261423, SNX12, SOX12, LOC124902096, RPL10P15, OSTC, AC012676.3, ENSG00000280028, SNX24, RPL36A-HNRNPH2, GDF9, TRIM29, ARSJ, QTMAN, ENSG00000259655, ENSG00000279692, ITPR2, TSSK3, RNVU1-26, SLC2A11,
VAX2, AC106739.1, PGBD2, CYP2E1, POM121C, CDC14A, TBC1D25, ERCC1, DRC8, GEN1, ENSG00000242262, GRM2, ENSG00000273536, PAK5, COQ7-DT, GNG10, RBM12B-AS1, LOC101928389, ENSG00000267317, LARGE1, AC091062.1, ENSG00000268754, ENSG00000188002, CFAP96, AFF4,
HCFC1R1, AL031432.3, AC024075.3, CTRB1, GALNT4, ENSG00000257800, ENSG00000265451, ENSG00000259750, UBE2E2, SRSF5, ANKH, KRTAP5-7, IQGAP1, SIRT3, CYB5D1, ENSG00000279212, AL450468.2, ZNF775, NSMCE1-DT, SGPL1, INTS12, SLC18A3, CDCA7, SAXO4, ENSG00000240875,
VPS8, UBE2S, ENSG00000213946, TCEAL8, USP35, SAMD11, MIR6784, ZNF425, TMEM268, COQ6, RNU6-1179P, ACADM, Y_RNA, AC087284.1, CTTN, MAP3K20, ZNF778-DT, MTSS1, AC026469.1, AC074032.1, MOCS3, AC027544.2, MCTS2, CHMP2A, PKHD1L1,
PIP5K1C, BCO1, ENSG00000255518, CRLF1, SVEP1, ZNF697, LGALS1, ZNF217, TBC1D10B, USP54, RNU6-1191P, ENSG00000229862, ENSG00000244541, ENSG00000263307, LRRC28, ARHGAP29-AS1, AC078909.1, LOC124904695, ENSG00000230157, TBC1D23, VPS26A, EMSY, ATF4, TMEM237, CD99P1,
SANBR, URAHP, ENSG00000228420, HESX1, RASSF9, DNAJC14, SEC22C, ENSG00000259702, MRPL51, NR0B1, STAT4, AC051619.8, CCDC30, POLR2C, FAM178B, HOXD8, AC005224.1, LNCBRM, PRXL2A, CITED1, EAPP, ENSG00000219627, AIFM3, LRRC37A17P, Z93930.3,
RPL21P98, TMEM258, TMEM63A, LBR, ENSG00000248846, ENSG00000232546, ENSG00000267321, LANCL1, ENSG00000267475, ZZZ3, NSG2, PREP, THOC7, TSNAX-DT, SNRPFP3, RPLP0P12, PDCD1LG2, LINC02193, ELL, KANK4, EIF4EBP3, SASH1, ZNF10, DOCK3, SGSH,
TMEM97, IGLC6, MIR4462, PRRT4, ID2-AS1, YAE1-DT, DLX1, SLC38A4, ING2, SGIP1, ANKMY1, RAB21, ENSG00000269514, KDELR2, ENSG00000242675, ENSG00000225762, SLC46A1, NICOL1, ENSG00000280148, MIR548AQ, GLIPR1L1, MAP3K4-AS1, ZNF236, ZDHHC1, SGTA

Factor: GATAD2A (GATA zinc finger domain containing 2A)
